Skin Neoplasms
Mus musculus, Rat Genome Database disease ontology annotations

Tumors or cancer of the SKIN.

Identifier: DOID:9004464
Synonyms: neoplasm of skin; skin neoplasm; tumor of the skin
Parent terms: is a skin disease; is a Neoplasms by Site
Child terms with annotated genes: Brooke-Spiegler syndrome (1); Fanconi-like syndrome (2); dermatopathia pigmentosa reticularis (1); large congenital melanocytic nevus (7); acanthoma (3); skin benign neoplasm (148); skin cancer (226); Becker Nevus Syndrome (1); Sclerotylosis (1); Palmoplantar Hyperkeratosis with Squamous Cell Carcinoma of Skin and Sex Reversal (1); Blue Rubber Bleb Nevus Syndrome (2); Hereditary Leiomyomatosis and Renal Cell Cancer (2); Familial Cutaneous Collagenoma (1); Sweat Gland Neoplasms (83)
Further genes annotated only to more specific terms: 348
Evidence codes: EXP inferred from experiment; IDA direct assay; IEP expression pattern; IMP mutant phenotype; ISO sequence orthology

Genes annotated directly (70):
- Krt1 (keratin 1): ISO from CTD PMID:18572023
- Csnk2a1 (casein kinase 2, alpha 1 polypeptide): ISO from CTD PMID:18572023
- Xrcc3 (X-ray repair complementing 3): ISO from CTD PMID:11059748
- Cebpa (CCAAT/enhancer binding protein alpha): ISO from CTD PMID:21346772
- Sod2 (superoxide dismutase 2, mitochondrial): IMP PMID:12032821; ISO from CTD PMID:11507057; ISO PMID:15130280 | disease progression, IEP PMID:22009531
- Notch2 (notch 2): ISO from CTD PMID:27923803
- Smo (smoothened, frizzled class receptor): ISO from CTD PMID:9581815
- Aqp3 (aquaporin 3): ISO from CTD PMID:21401805
- Hcar2 (hydroxycarboxylic acid receptor 2): ISO from CTD PMID:21655214
- Tyr (tyrosinase): ISO from CTD PMID:18488027
- Trp53 (transformation related protein 53): EXP from CTD PMID:22009531; ISO from CTD PMID:12635827; ISO PMID:21123835
- Csf3 (colony stimulating factor 3 (granulocyte)): ISO from CTD PMID:9774950
- Gstt1 (glutathione S-transferase, theta 1): ISO from CTD PMID:26295053
- Stat3 (signal transducer and activator of transcription 3): IMP PMID:18453544; IMP PMID:19137019
- Igf1r (insulin-like growth factor I receptor): ISO from CTD PMID:10365914
- Cat (catalase): disease progression, IEP PMID:1747937 | treatment, IEP PMID:21517247
- Krt10 (keratin 10): ISO from CTD PMID:18572023
- Csnk2b (casein kinase 2, beta polypeptide): ISO from CTD PMID:18572023
- Cyld (CYLD lysine 63 deubiquitinase): susceptibility, ISO PMID:10835629
- Gypa (glycophorin A): ISO from CTD PMID:17029826
- Erbb4 (erb-b2 receptor tyrosine kinase 4): ISO from CTD PMID:19718025
- Ptch1 (patched 1): ISO from CTD PMID:9581815
- Gjb5 (gap junction protein, beta 5): ISO from CTD PMID:7586191
- Pten (phosphatase and tensin homolog): IMP PMID:21771908
- Ptgs2 (prostaglandin-endoperoxide synthase 2): ISO from CTD PMID:17499752
- Loricrin (loricrin cornified envelope precursor protein): ISO from CTD PMID:18572023
- Timp3 (tissue inhibitor of metalloproteinase 3): ISO from CTD PMID:36499314
- Nppa (natriuretic peptide type A): ISO from CTD PMID:18004088
- Mmp9 (matrix metallopeptidase 9): ISO from CTD PMID:18572023
- Cdkn1a (cyclin dependent kinase inhibitor 1A): IMP PMID:9264409
- Ercc2 (excision repair cross-complementing rodent repair deficiency, complementation group 2): ISO from CTD PMID:17050553
- Plcd1 (phospholipase C, delta 1): IMP PMID:12805213
- Nme2 (NME/NM23 nucleoside diphosphate kinase 2): IEP PMID:14623877
- Sp1 (trans-acting transcription factor 1): ISO from CTD PMID:22009531
- Tgfb1 (transforming growth factor, beta 1): ISO from CTD PMID:8148055
- Gli2 (GLI-Kruppel family member GLI2): ISO from CTD PMID:10700170
- Krt17 (keratin 17): ISO from CTD PMID:26168014
- Igf1 (insulin-like growth factor 1): ISO from CTD PMID:24353828; ISO PMID:9135074
- Hras (Hras proto-oncogene, GTPase): ISO from CTD PMID:15958052
- Ptk2b (PTK2 protein tyrosine kinase 2 beta): ISO from CTD PMID:19718025
- Map2k4 (mitogen-activated protein kinase kinase 4): treatment, IDA PMID:21378167
- Hgf (hepatocyte growth factor): susceptibility, IDA PMID:10919643
- Nfe2l2 (nuclear factor, erythroid derived 2, like 2): ISO from CTD PMID:18572023
- Odc1 (ornithine decarboxylase, structural 1): ISO from CTD PMID:2591024
- Casp8 (caspase 8): ISO from CTD PMID:18563783
- Gja1 (gap junction protein, alpha 1): ISO from CTD PMID:7586191
- Notch4 (notch 4): ISO from CTD PMID:27923803
- Ephx1 (epoxide hydrolase 1, microsomal): ISO from CTD PMID:26295053
- a (nonagouti): ISO from CTD PMID:18488027
- Tgfbr1 (transforming growth factor, beta receptor I): ISO from CTD PMID:21358634
- Il1a (interleukin 1 alpha): ISO from CTD PMID:8435107
- Nppc (natriuretic peptide type C): ISO from CTD PMID:37352108
- Vegfa (vascular endothelial growth factor A): IMP PMID:15150105
- Ctnnb1 (catenin beta 1): IEP PMID:11517342
- Akt1 (Akt serine/threonine kinase 1): ISO from CTD PMID:21351258
- Xpa (xeroderma pigmentosum, complementation group A): ISO from CTD PMID:10755388
- Flt1 (FMS-like tyrosine kinase 1): ISO from CTD PMID:19718025
- Notch3 (notch 3): ISO from CTD PMID:27923803
- Anxa1 (annexin A1): IEP PMID:22782996
- Ivl (involucrin): ISO from CTD PMID:18572023
- Ppard (peroxisome proliferator activator receptor delta): ISO from CTD PMID:19748995
- Gjb2 (gap junction protein, beta 2): ISO from CTD PMID:7586191
- Ager (advanced glycosylation end product-specific receptor): IMP PMID:18208974
- Pot1a (protection of telomeres 1A): ISO from CTD PMID:24686849
- Hif1a (hypoxia inducible factor 1, alpha subunit): ISO from CTD PMID:19276359
- Rela (Rela proto-oncogene, NFKB subunit): ISO from CTD PMID:23069812
- Csnk2a2 (casein kinase 2, alpha prime polypeptide): ISO from CTD PMID:18572023
- Nsd1 (nuclear receptor-binding SET-domain protein 1): IMP PMID:22832494
- Aire (autoimmune regulator): ISO from CTD PMID:26168014
- Notch1 (notch 1): ISO from CTD PMID:27923803
